Organism: Homo sapiens
Source: CellMarker 2.0
Tissue: Peripheral blood
Condition: normal

Marker genes (3):
- CD19 (CD19 molecule): experiment (PMID 23608739, 27780620)
- IgD: experiment (PMID 23608739, 27780620)
- CD27 (CD27 molecule): experiment (PMID 23608739, 27780620)

Cell type: Non-switched memory B cell, Peripheral blood
Cell Ontology: CL:0000970
Papers: Derailed B cell homeostasis in patients with mixed connective tissue disease. Human immunology 2013 (PMID 23608739) | Variations of B cell subpopulations in peripheral blood of healthy Mexican population according to age: Relevance for diagnosis of primary immunodeficiencies. Allergologia et immunopathologia 2016 (PMID 27780620)
